coeloconic sensillum
Drosophila melanogaster, FlyBase phenotype annotations (phenotypic class, or the anatomical structure affected)

A general name for various olfactory or gustatory sense organs of conical shape in which the external process is sunken in a cavity of the body wall. Usually found in the extra-oral cavity or other mouthparts.

Identifier: FBbt:00005190
Synonyms: sensillum coeloconicum
Parent terms: is a chemosensory sensory organ; is a eo-type sensillum

Genes whose perturbation gives this phenotype (1):
- ato (atonal): ato<1> PMID:10707973
